Organism: Mus musculus
Source: miEAA, GO Annotations indirect mature

microRNAs (81):
- mmu-miR-1195
- mmu-miR-124-3p
- mmu-miR-124-5p
- mmu-miR-129-5p
- mmu-miR-135a-5p
- mmu-miR-136-5p
- mmu-miR-139-5p
- mmu-miR-149-5p
- mmu-miR-15a-5p
- mmu-miR-181a-5p
- mmu-miR-1843b-5p
- mmu-miR-185-5p
- mmu-miR-1894-3p
- mmu-miR-1896
- mmu-miR-1897-5p
- mmu-miR-1958
- mmu-miR-200a-3p
- mmu-miR-202-5p
- mmu-miR-203-5p
- mmu-miR-223-3p
- mmu-miR-24-3p
- mmu-miR-26a-5p
- mmu-miR-28b
- mmu-miR-28c
- mmu-miR-297a-5p
- mmu-miR-301b-3p
- mmu-miR-3057-5p
- mmu-miR-3059-5p
- mmu-miR-3067-5p
- mmu-miR-3082-5p
- mmu-miR-3089-5p
- mmu-miR-3093-5p
- mmu-miR-30e-5p
- mmu-miR-3108-5p
- mmu-miR-324-3p
- mmu-miR-329-3p
- mmu-miR-340-5p
- mmu-miR-343
- mmu-miR-3473c
- mmu-miR-3473d
- mmu-miR-34b-5p
- mmu-miR-362-3p
- mmu-miR-362-5p
- mmu-miR-382-5p
- mmu-miR-384-3p
- mmu-miR-3961
- mmu-miR-425-5p
- mmu-miR-434-3p
- mmu-miR-466f-3p
- mmu-miR-466g
- mmu-miR-466i-3p
- mmu-miR-466q
- mmu-miR-467f
- mmu-miR-489-3p
- mmu-miR-5101
- mmu-miR-5113
- mmu-miR-5126
- mmu-miR-5130
- mmu-miR-5135
- mmu-miR-539-5p
- mmu-miR-541-5p
- mmu-miR-665-3p
- mmu-miR-669b-5p
- mmu-miR-669c-3p
- mmu-miR-669c-5p
- mmu-miR-669n
- mmu-miR-674-5p
- mmu-miR-680
- mmu-miR-686
- mmu-miR-690
- mmu-miR-692
- mmu-miR-7018-3p
- mmu-miR-7023-3p
- mmu-miR-7068-3p
- mmu-miR-743b-5p
- mmu-miR-758-3p
- mmu-miR-759
- mmu-miR-764-3p
- mmu-miR-7b-5p
- mmu-miR-804
- mmu-miR-9-5p

microRNA set: postsynaptic density, intracellular component (GO:0099092)
